KMS18 HAEMATOPOIETIC AND LYMPHOID TISSUE
Homo sapiens, Enrichr library Cancer Cell Line Encyclopedia

Set type: genes highly expressed in a cancer cell line relative to other lines
Resource: https://portals.broadinstitute.org/ccle/home

Genes (247):
ABCA6, ABCD2, ACAP1, ACY3, ADA2, ADAM22, ADPRH, AICDA, AK7, ALDH1L1, ALOX5AP, ALPK1, ANGPTL6, ANKFN1, APOL3, ARMH3, AUTS2, BFSP2, BLK, BMF, BTLA, BTNL9, C12orf42, C21orf91-OT1, C9orf57,
CABP1, CACNA1E, CACNB4, CARINH, CCDC141, CCL4, CCR10, CCR7, CD19, CD27, CD300A, CD48, CD69, CD80, CD83, CFAP47, CFAP54, CFAP70, CHI3L2, CHIA, CHRNA6, CIDEB, CLIC6, CMKLR1, COL22A1,
COL24A1, COL9A2, CPNE5, CR2, CTNNA2, CYSLTR1, DENND1C, DNAI3, DNASE1L3, DNM3, DUSP2, DUSP22, EBI3, EFCAB13, EGR2, EMID1, ENTHD1, ENTPD1, EPHA3, EPHB1, ERC2, ERMN, FAM135B, FAM30A, FCER2,
FCGR2B, FCRLA, FGFR3, FGR, FHAD1, FHL5, FMNL3, FRMPD3, GABRB2, GAS2, GCSAM, GPM6A, GPR15, GPR174, GPR183, GPR63, GRAP2, GRID1, GUSBP11, HCG22, HCG26, HECW2, HHAT, HLA-DQA1, HMX2,
HVCN1, IFI44L, IFNA2, IGHV1-46, IGLL3P, IGLV1-40, IGLV2-14, IKZF2, IL21R, IL23R, IL2RB, IL4I1, IL7, INPP5F, ITGAL, ITGB7, JCHAIN, JSRP1, KCNN3, KLF8, LAMP5, LCAT, LCN10, LILRB1, LINC00158,
LINC00173, LINC00305, LINC02909, LOC100130275, LOC100131733, LOC100505746, LOC100505930, LOC100506128, LOC100506457, LOC100506502, LOC100507111, LOC100507322, LOC100507330, LOC100507575, LOC100652787, LOC285286, LOC285401, LOC285972, LOC286149, LOC390940, LOC619207, LTA, LY86, LY86-AS1, LY9,
MAP4K1, MARCO, MEOX1, MIR4500HG, MIR600HG, MMP20, MORC1, MS4A1, MS4A14, MS4A6E, MS4A7, MSC, MSL3, MYL1, MYLK3, MYO3B, N4BP2L2-IT2, NAPSB, NCALD, NEBL, NLRP1, NLRP11, NLRP4, NRG2, NSMCE3,
NXPH1, OAS2, OTOGL, P2RY10, PARM1, PARP11, PARP15, PDLIM3, PIK3C3, PIK3R5, PIK3R6, PILRA, PKHD1L1, PLEK, PNOC, POU2F2, PRKCB, PSMA8, PTAFR, PTPN22, RAD9B, RASAL3, RGS1, SCNN1B, SELL,
SERPINB10, SERPINB9P1, SIRPG, SKAP1, SLAMF1, SLAMF6, SLAMF7, SLC6A4, SLCO4C1, SLCO5A1, SNX20, SP140, SPIB, SSTR2, STAG3, STK31, STX11, SUSD3, SYNE3, SYT6, TEC, THSD7B, TLR10, TLR7, TNFRSF13B,
TNFRSF13C, TNFRSF17, TNFRSF8, TNFSF14, TRAC, TRAF1, TRAF3IP3, TRAJ41, TRDV3, TTN, TXLNB, UGT2B17, UNC13C, UPB1, USP45, WDFY4, WDR17, XK, ZBTB32, ZC3H12D, ZFAT, ZXDB
